# chemical compound accumulation: decreased (orotic acid)

Organism: Saccharomyces cerevisiae S288C
Source: Saccharomyces Genome Database phenotype annotations

Genes whose perturbation gives this phenotype (2):
- ADE12 (adenylosuccinate synthase): null, classical genetics, 8.4-fold decrease in the levels of orotic acid in the null mutant PMID:40331943
- SYM1 (ethanol metabolism protein): null, classical genetics, decrease in the mitochondrial levels of orotic acid PMID:36899826

Parent terms: is a chemical compound accumulation: decreased
